# [3-methyl-2-oxobutanoate dehydrogenase (acetyl-transferring)] kinase activity

Organism: Macaca mulatta
Source: Gene Ontology annotations
Aspect: molecular function
Evidence codes: IEA electronic annotation

Catalysis of the reaction: ATP + L-seryl-[3-methyl-2-oxobutanoate dehydrogenase] = ADP + H+ + O-phospho-L-seryl-[3-methyl-2-oxobutanoate dehydrogenase].

Genes annotated directly (1):
- BCKDK (branched chain keto acid dehydrogenase kinase): enables, IEA

Identifier: GO:0047323
Synonyms: [3-methyl-2-oxobutanoate dehydrogenase (lipoamide)] kinase activity
Parent terms: is a protein serine/threonine kinase activity
